Recurrent spontaneous abortion
Homo sapiens, DisGeNET, all sources

UMLS: C3279439
Class: Finding

Score 0.1 to 0.3 (7):
ANXA5, SERPINC1, F2, F5, F13A1, F13B, SYCP3
